# TG(16:0/20:4(8Z,11Z,14Z,17Z)/20:3n6)

Organism: Homo sapiens
Source: Harmonizome dataset HMDB Metabolites of Enzymes
Set type: metabolite
Association: protein-metabolite associations by manual literature curation
Measurement: association by literature curation

Genes (34):
- APOA1 (apolipoprotein A1)
- APOA4 (apolipoprotein A4)
- APOA5 (apolipoprotein A5)
- APOB (apolipoprotein B)
- APOC3 (apolipoprotein C3)
- APOE (apolipoprotein E)
- CD36 (CD36 molecule (CD36 blood group))
- CEL (carboxyl ester lipase)
- CES1 (carboxylesterase 1)
- CETP (cholesteryl ester transfer protein)
- CPT1A (carnitine palmitoyltransferase 1A)
- CPT1B (carnitine palmitoyltransferase 1B)
- CPT2 (carnitine palmitoyltransferase 2)
- DGAT1 (diacylglycerol O-acyltransferase 1)
- DGAT2 (diacylglycerol O-acyltransferase 2)
- LIPA (lipase A, lysosomal acid type)
- LIPC (lipase C, hepatic type)
- LIPE (lipase E, hormone sensitive type)
- LIPF (lipase F, gastric type)
- LIPG (lipase G, endothelial type)
- LPL (lipoprotein lipase)
- MGLL (monoglyceride lipase)
- MOGAT1 (monoacylglycerol O-acyltransferase 1)
- MOGAT2 (monoacylglycerol O-acyltransferase 2)
- MOGAT3 (monoacylglycerol O-acyltransferase 3)
- MTTP (microsomal triglyceride transfer protein)
- P4HB (prolyl 4-hydroxylase subunit beta)
- PLB1 (phospholipase B1)
- PNLIP (pancreatic lipase)
- PNLIPRP1 (pancreatic lipase related protein 1)
- PNLIPRP2 (pancreatic lipase related protein 2 (gene/pseudogene))
- PNPLA3 (patatin like domain 3, 1-acylglycerol-3-phosphate O-acyltransferase)
- PNPLA4 (patatin like domain 4, phospholipase and triacylglycerol lipase)
- SLC27A1 (solute carrier family 27 member 1)

Link: http://www.hmdb.ca/metabolites/HMDB44545
